# skeletal muscle thin filament assembly

Organism: Homo sapiens
Source: Harmonizome dataset GO Biological Process Annotations 2023
Set type: biological process
Association: gene-biological process associations from curated gene annotations
Measurement: association by literature curation

The aggregation, arrangement and bonding together of proteins to form the actin-based thin filaments of myofibrils in skeletal muscle. (Gene Ontology, GO_0030240)

Genes (7):
ACTA1, ACTC1, ACTL8, LMOD3, PROX1, TCAP, TTN

Link: http://amigo.geneontology.org/amigo/term/GO_0030240
